# PE(20:1(11Z)/20:2(11Z,14Z))

Organism: Homo sapiens
Source: Harmonizome dataset HMDB Metabolites of Enzymes
Set type: metabolite
Association: protein-metabolite associations by manual literature curation
Measurement: association by literature curation

Genes (42):
- ATP8B4 (ATPase phospholipid transporting 8B4 (putative))
- ATP10A (ATPase phospholipid transporting 10A (putative))
- PEBP1 (phosphatidylethanolamine binding protein 1)
- ATP8A2 (ATPase phospholipid transporting 8A2)
- PEMT (phosphatidylethanolamine N-methyltransferase)
- PLSCR2 (phospholipid scramblase 2)
- ATP10B (ATPase phospholipid transporting 10B (putative))
- CEPT1 (choline/ethanolamine phosphotransferase 1)
- NAPEPLD (N-acyl phosphatidylethanolamine phospholipase D)
- PLA2G1B (phospholipase A2 group IB)
- PLA2G12B (phospholipase A2 group XIIB)
- PEBP4 (phosphatidylethanolamine binding protein 4)
- ATP8B3 (ATPase phospholipid transporting 8B3)
- ABHD4 (abhydrolase domain containing 4, N-acyl phospholipase B)
- ATP11B (ATPase phospholipid transporting 11B (putative))
- PLA2G2D (phospholipase A2 group IID)
- ATP11C (ATPase phospholipid transporting 11C (ATP11C blood group))
- ATP8B1 (ATPase phospholipid transporting 8B1)
- PLA2G4A (phospholipase A2 group IVA)
- PLSCR3 (phospholipid scramblase 3)
- PLA2G6 (phospholipase A2 group VI)
- PLSCR5 (phospholipid scramblase family member 5)
- ATP8B2 (ATPase phospholipid transporting 8B2)
- PLD3 (phospholipase D family member 3)
- PLTP (phospholipid transfer protein)
- ATP10D (ATPase phospholipid transporting 10D (putative))
- PISD (phosphatidylserine decarboxylase)
- PLA2G2E (phospholipase A2 group IIE)
- ATP11A (ATPase phospholipid transporting 11A)
- PLSCR4 (phospholipid scramblase 4)
- PLA2G2F (phospholipase A2 group IIF)
- ATP9A (ATPase phospholipid transporting 9A)
- PLA2G5 (phospholipase A2 group V)
- PLA2G10 (phospholipase A2 group X)
- PLD4 (phospholipase D family member 4)
- PLD2 (phospholipase D2)
- PLD1 (phospholipase D1)
- PLSCR1 (phospholipid scramblase 1)
- ATP8A1 (ATPase phospholipid transporting 8A1)
- SELENOI (selenoprotein I)
- PLA2G3 (phospholipase A2 group III)
- PLA2G4B (phospholipase A2 group IVB)

Link: http://www.hmdb.ca/metabolites/HMDB09264
